Gene list: male meiotic nuclear division (GO:0007140)
Species: Danio rerio
Database: FishEnrichr library GO Biological Process GeneRIF Predicted zscore
Set type: genes predicted for the term from their co-expression with genes already linked to it

Genes (82):
ahi1, aldh1a2, ascl1a, ascl1b, aspm, aurkb, casp2, cdk1, cdk2, cdkl1, cdkn1ca, cenpw, cep72, cetn4, cfap298, cfap53, daw1, dbx1b, dcaf7, ddx4, dla, dld, dlx2a, dlx5a, dmrt1,
dnaaf4, dpy30, drc4, ebf3a, eftud2, elavl2, elocb, en2a, esco2, foxj1a, gar1, gbx2, get1, gsdf, hells, her2, hmmr, hmx1, hoxd4a, ift54, ift56, ift88, kdm1a, kif11, kif17,
mdka, ncaph, neurog1, nkx6-2, nr2f1a, nusap1, olig4, otpb, pgr, piwil2, racgap1, rhoab, rnf213a, rpl36, ruvbl1, ruvbl2, sae1, selenoh, sfrp5, slc2a10, sox11a, ssrp1a, tfap2a, tmem67, top2a,
ttll3, ube2ia, ube2ib, wee1, wls, wnt2, wnt3
